RNA polymerase II cis-regulatory region sequence-specific DNA binding, bending
Saccharomyces cerevisiae S288C, Gene Ontology annotations

Binding to a specific upstream regulatory DNA sequence (transcription factor recognition sequence or binding site) located in cis relative to the transcription start site (i.e., on the same strand of DNA) of a gene transcribed by RNA polymerase II, and distorting the original structure of DNA, typically a straight helix, into a bend, or increasing the bend if the original structure was intrinsically bent due to its sequence.

Identifier: GO:0044377
Parent terms: is a RNA polymerase II cis-regulatory region sequence-specific DNA binding; is a sequence-specific DNA binding, bending
Aspect: molecular function
Evidence codes: IDA direct assay; IMP mutant phenotype

Genes annotated directly (1):
- MCM1 (transcription factor MCM1): enables, IMP PMID:10594003; IDA PMID:12509445; IMP PMID:12509445; IMP PMID:15118075; 3 more
